Organism: Sus scrofa
Source: miEAA, miRBase Chromosomes precursor

microRNAs (1):
ssc-mir-1388

microRNA set: Chromosome UScaf4148
